# sulfate transmembrane transporter activity

Organism: Arabidopsis thaliana
Source: Gene Ontology annotations
Aspect: molecular function
Evidence codes: IBA biological aspect of ancestor; IGI genetic interaction; IMP mutant phenotype

Enables the transfer of sulfate ions, SO4(2-), from one side of a membrane to the other.

Genes annotated directly (7):
- AST56 (STAS domain / Sulfate transporter family): enables, IGI with SGD:S000000498, SGD:S000004082 PMID:10929111
- DIC2 (dicarboxylate carrier 2): enables, IBA
- DIC3 (dicarboxylate carrier 3): enables, IBA
- SULTR1;1 (sulfate transporter 1;1): enables, IGI with SGD:S000000498, SGD:S000004082 PMID:10929111
- SULTR2;1 (slufate transporter 2;1): enables, IGI with SGD:S000000498, SGD:S000004082 PMID:10929111
- SULTR3;1 (sulfate transporter 3;1): enables, IMP PMID:23095126
- UCP5 (uncoupling protein 5): enables, IBA

Further genes annotated to more specific terms (8):
AST91, SULTR1;2, SULTR1;3, SULTR3;2, SULTR3;4, SULTR3;5, SULTR4;1, SULTR4;2

Identifier: GO:0015116
Synonyms: sulphate transporter activity
Parent terms: is a sulfur compound transmembrane transporter activity
Child terms with annotated genes: secondary active sulfate transmembrane transporter activity (12)
